Set: VIP+ CBLN1+ Layer 1-3 GABAergic Neuron CL0000617
Species: Homo sapiens
Database: Enrichr library Azimuth Cell Types 2021
Set type: marker genes of a cell type
Resource: https://azimuth.hubmapconsortium.org/

Genes (10):
- TAC3 (tachykinin precursor 3)
- LINC01322 (long independently transcribed non-coding RNA 1322)
- SOX5 (SRY-box transcription factor 5)
- HTR2C (5-hydroxytryptamine receptor 2C)
- SHISA8 (shisa family member 8)
- ZBTB20 (zinc finger and BTB domain containing 20)
- CBLN1 (cerebellin 1 precursor)
- VIP (vasoactive intestinal peptide)
- SOX2-OT (SOX2 overlapping transcript)
- SLC22A3 (solute carrier family 22 member 3)
